# GOBP_NEGATIVE_REGULATION_OF_REGULATED_SECRETORY_PATHWAY

Organism: Homo sapiens
Source: MSigDB 2026.2.Hs, GO biological process

negative regulation of regulated secretory pathway

Members (20):
- HLA-F (major histocompatibility complex, class I, F)
- RAP1A (RAP1A, member of RAS oncogene family)
- LGALS9 (galectin 9)
- RAP1B (RAP1B, member of RAS oncogene family)
- CD300A (CD300a molecule)
- ADRA2A (adrenoceptor alpha 2A)
- CEACAM1 (CEA cell adhesion molecule 1)
- GNAI2 (G protein subunit alpha i2)
- RAP1BL (RAP1B like (pseudogene))
- CCR2 (C-C motif chemokine receptor 2)
- STXBP3 (syntaxin binding protein 3)
- CDK5 (cyclin dependent kinase 5)
- FCGR2B (Fc gamma receptor IIb)
- REST (RE1 silencing transcription factor)
- FMR1 (fragile X messenger ribonucleoprotein 1)
- CD84 (CD84 molecule)
- SPI1 (Spi-1 proto-oncogene)
- NCKAP1L (NCK associated protein 1 like)
- SYT4 (synaptotagmin 4)
- CBARP (CACN subunit beta associated regulatory protein)

Exact source: GO:1903306
